# NEXTURASTAT A

Organism: Homo sapiens
Source: Probes & Drugs

Targets (11):
- HDAC7 (histone deacetylase 7): biochemical pActivity 5.35; cellular pActivity 5.61
- HDAC1 (histone deacetylase 1): inhibitor; biochemical pActivity 5.52; cellular pActivity 6.37
- HDAC4 (histone deacetylase 4): biochemical pActivity 5.03; cellular pActivity 4.97
- HDAC3 (histone deacetylase 3): biochemical pActivity 5.17; cellular pActivity 6.24
- HDAC2 (histone deacetylase 2): biochemical pActivity 5.16; cellular pActivity 6.23
- HDAC9 (histone deacetylase 9): biochemical pActivity 5.17; cellular pActivity 5.7
- HDAC11 (histone deacetylase 11): biochemical pActivity 5.29; cellular pActivity 4.97
- HDAC5 (histone deacetylase 5): biochemical pActivity 4.93; cellular pActivity 5.18
- HDAC6 (histone deacetylase 6): inhibitor; biochemical pActivity 8.8; cellular pActivity 7.8
- HDAC10 (histone deacetylase 10): biochemical pActivity 5.12; cellular pActivity 6.3
- HDAC8 (histone deacetylase 8): biochemical pActivity 6.02; cellular pActivity 5.81
